# neostriatum

Organism: Homo sapiens
Source: Harmonizome dataset TISSUES Curated Tissue Protein Expression Evidence Scores
Set type: tissue
Association: protein-tissue associations by integrating evidence from manual literature curation
Measurement: association by literature curation

The neostriatum is a compound structure comprised of the putamen and caudate nucleus. In birds, it also includes the high vocal center; it has evolved into a structure nowadays called nidopallium. (BRENDA Tissue and Enzyme Source Ontology, BTO_0000418)

Genes (115):
- ACSF2 (acyl-CoA synthetase family member 2)
- AIDA (axin interactor, dorsalization associated)
- AIFM3 (AIF family member 3)
- ALDH7A1 (aldehyde dehydrogenase 7 family member A1)
- AP1S1 (adaptor related protein complex 1 subunit sigma 1)
- APBB1 (amyloid beta precursor protein binding family B member 1)
- ARHGEF33 (Rho guanine nucleotide exchange factor 33)
- ARL8A (ARF like GTPase 8A)
- BTN2A2 (butyrophilin subfamily 2 member A2)
- C1orf35 (chromosome 1 open reading frame 35)
- C1QTNF5 (C1q and TNF related 5)
- CACNG4 (calcium voltage-gated channel auxiliary subunit gamma 4)
- CCDC77 (coiled-coil domain containing 77)
- CFAP52 (cilia and flagella associated protein 52)
- CHN2 (chimerin 2)
- CHP2 (calcineurin like EF-hand protein 2)
- CLEC18A (C-type lectin domain family 18 member A)
- COPZ1 (coat protein complex I subunit zeta 1)
- CWF19L1 (CWF19 like cell cycle control factor 1)
- CYB561 (cytochrome b561)
- CYP2G1P (cytochrome P450 family 2 subfamily G member 1, pseudogene)
- CYP46A1 (cytochrome P450 family 46 subfamily A member 1)
- DEAF1 (DEAF1 transcription factor)
- DNALI1 (dynein axonemal light intermediate chain 1)
- ECEL1 (endothelin converting enzyme like 1)
- EHHADH (enoyl-CoA hydratase and 3-hydroxyacyl CoA dehydrogenase)
- ENO2 (enolase 2)
- EPOR (erythropoietin receptor)
- EVI2A (ecotropic viral integration site 2A)
- FARS2 (phenylalanyl-tRNA synthetase 2, mitochondrial)
- FDXR (ferredoxin reductase)
- FOXRED1 (FAD dependent oxidoreductase domain containing 1)
- GDPD2 (glycerophosphodiester phosphodiesterase domain containing 2)
- GLTP (glycolipid transfer protein)
- GNA14 (G protein subunit alpha 14)
- GRID1 (glutamate ionotropic receptor delta type subunit 1)
- H3C1 (H3 clustered histone 1)
- H3C10 (H3 clustered histone 10)
- H3C11 (H3 clustered histone 11)
- H3C12 (H3 clustered histone 12)
- H3C2 (H3 clustered histone 2)
- H3C3 (H3 clustered histone 3)
- H3C4 (H3 clustered histone 4)
- H3C6 (H3 clustered histone 6)
- H3C7 (H3 clustered histone 7)
- H3C8 (H3 clustered histone 8)
- HAP1 (huntingtin associated protein 1)
- HARS1 (histidyl-tRNA synthetase 1)
- HEBP1 (heme binding protein 1)
- HMBOX1 (homeobox containing 1)
- HOXA10 (homeobox A10)
- HOXD1 (homeobox D1)
- HS3ST5 (heparan sulfate-glucosamine 3-sulfotransferase 5)
- HTT (huntingtin)
- IMP4 (IMP U3 small nucleolar ribonucleoprotein 4)
- JAKMIP1 (janus kinase and microtubule interacting protein 1)
- KCNIP3 (potassium voltage-gated channel interacting protein 3)
- KCTD1 (potassium channel tetramerization domain containing 1)
- LAMP5 (lysosome associated membrane protein 5)
- MAPK10 (mitogen-activated protein kinase 10)
- MCAT (malonyl-CoA-acyl carrier protein transacylase)
- METTL24 (methyltransferase like 24)
- MFRP (membrane frizzled-related protein)
- MRFAP1 (Morf4 family associated protein 1)
- MRPL10 (mitochondrial ribosomal protein L10)
- NDEL1 (nudE neurodevelopment protein 1 like 1)
- NFIC (nuclear factor I C)
- NME9 (NME/NM23 family member 9)
- NR2E1 (nuclear receptor subfamily 2 group E member 1)
- NYAP1 (neuronal tyrosine phosphorylated phosphoinositide-3-kinase adaptor 1)
- P2RY13 (purinergic receptor P2Y13)
- PCCB (propionyl-CoA carboxylase subunit beta)
- PEX10 (peroxisomal biogenesis factor 10)
- PNKD (PNKD metallo-beta-lactamase domain containing)
- PNPLA5 (patatin like domain 5, triacylglycerol lipase)
- PPFIA2 (PPFI scaffold protein A2)
- PRCC (proline rich mitotic checkpoint control factor)
- PRPF40B (pre-mRNA processing factor 40B)
- PSMC6 (proteasome 26S subunit, ATPase 6)
- PTGES3 (prostaglandin E synthase 3)
- PTGS1 (prostaglandin-endoperoxide synthase 1)
- RAB4A (RAB4A, member RAS oncogene family)
- RALB (RAS like proto-oncogene B)
- RAP2C (RAP2C, member of RAS oncogene family)
- REM1 (RRAD and GEM like GTPase 1)
- RERG (RAS like estrogen regulated growth inhibitor)
- RGS14 (regulator of G protein signaling 14)
- RLBP1 (retinaldehyde binding protein 1)
- RUNDC3A (RUN domain containing 3A)
- S100A1 (S100 calcium binding protein A1)
- S1PR3 (sphingosine-1-phosphate receptor 3)
- SCG2 (secretogranin II)
- SCP2 (sterol carrier protein 2)
- SEC22B (SEC22 homolog B, vesicle trafficking protein)
- SIRPB1 (signal regulatory protein beta 1)
- SLC14A1 (solute carrier family 14 member 1 (Kidd blood group))
- SLC22A1 (solute carrier family 22 member 1)
- SLC25A12 (solute carrier family 25 member 12)
- SLC4A8 (solute carrier family 4 member 8)
- SMOC1 (SPARC related modular calcium binding 1)
- SPOCK3 (SPARC (osteonectin), cwcv and kazal like domains proteoglycan 3)
- SQSTM1 (sequestosome 1)
- SRSF2 (serine and arginine rich splicing factor 2)
- STMN4 (stathmin 4)
- THEMIS (thymocyte selection associated)
- TMEM128 (transmembrane protein 128)
- TMEM165 (transmembrane protein 165)
- TOB1 (transducer of ERBB2, 1)
- TSNAX (translin associated factor X)
- TSPAN14 (tetraspanin 14)
- TUBA8 (tubulin alpha 8)
- UBE2G1 (ubiquitin conjugating enzyme E2 G1)
- USP39 (ubiquitin specific peptidase 39)
- YWHAE (tyrosine 3-monooxygenase/tryptophan 5-monooxygenase activation protein epsilon)
- ZNF133 (zinc finger protein 133)
